Cleft Palate with Ankyloglossia
Homo sapiens, Rat Genome Database disease ontology annotations

Identifier: DOID:9000786
Parent terms: is a X-linked monogenic disease; is a tongue disease; is a cleft palate
Evidence codes: IAGP association of genotype and phenotype

Genes annotated directly (1):
- TBX22 (T-box transcription factor 22): IAGP from ClinVar; IAGP from ClinVar PMID:11559848
